Organism: Saccharomyces cerevisiae S288C
Source: Alliance of Genome Resources disease annotations
Evidence codes: IEA electronic annotation

Associated genes (1):
- PEP4 (proteinase A): marker via orthology, IEA based on REN (Hsa)

Disease: chronic fatigue syndrome
A syndrome that involves prolonged and severe tiredness or weariness that is unrelated to exertion, is not relieved by rest and for a minimum of six months and is not directly caused by other conditions.
Identifier: DOID:8544
Synonyms: CFS; chronic fatigue and immune dysfunction syndrome; Chronic Fatigue Disorder; chronic fatigue disorders; Chronic Fatigue Fibromyalgia Syndrome; chronic fatigue-fibromyalgia syndromes
Parent terms: is a muscular disease; is a syndrome; is a neuromuscular disease; is a encephalomyelitis; is a viral infectious disease
